# regulation of synaptic plasticity by chemical substance

Organism: Mus musculus
Source: Gene Ontology annotations
Aspect: biological process
Evidence codes: ISO sequence orthology

The process in which a chemical substance modulates synaptic plasticity, the ability of synapses to change as circumstances require.

Genes annotated directly (1):
- Gria2 (glutamate receptor, ionotropic, AMPA2 (alpha 2)): involved in, ISO

Further genes annotated to more specific terms (1):
Map1b

Identifier: GO:0051913
Parent terms: is a regulation of synaptic plasticity; part of response to chemical
Child terms with annotated genes: positive regulation of synaptic plasticity by chemical substance (1)
